# box H/ACA snoRNP assembly

Organism: Sus scrofa
Source: Gene Ontology annotations
Aspect: biological process
Evidence codes: IBA biological aspect of ancestor; IEA electronic annotation

The aggregation, arrangement and bonding together of proteins and a box H/ACA snoRNA to form a box H/ACA small nucleolar ribonucleoprotein (snoRNP) complex.

Genes annotated directly (2):
- SHQ1 (SHQ1, H/ACA ribonucleoprotein assembly factor): involved in, IEA; IBA
- NAF1 (nuclear assembly factor 1 ribonucleoprotein): involved in, IEA; IBA

Identifier: GO:0000493
Synonyms: box H/ACA small nucleolar ribonucleoprotein complex assembly
Parent terms: is a small nucleolar ribonucleoprotein complex assembly
